Organism: Mus musculus
Source: Gene Ontology annotations
Aspect: biological process
Evidence codes: IBA biological aspect of ancestor; IDA direct assay; IEA electronic annotation; IMP mutant phenotype; ISO sequence orthology; ISS sequence or structural similarity

Genes annotated directly (23):
- Cav1 (caveolin 1, caveolae protein): involved in, IBA; IEA; ISO
- Slc8a2 (solute carrier family 8 (sodium/calcium exchanger), member 2): acts upstream of or within, IMP (occurs in CA1 field of hippocampus; part of response to ischemia; occurs in hippocampal neuron; part of neuron cellular homeostasis) PMID:17884163
- Hcrtr2 (hypocretin (orexin) receptor 2): involved in, ISS; IEA; ISO
- Asph (aspartate-beta-hydroxylase): involved in, IBA; ISO
- Slc8b1 (solute carrier family 8 (sodium/lithium/calcium exchanger), member B1): involved in, IDA PMID:20018762; IEA; ISO
- Bok (BCL2-related ovarian killer): involved in, IMP PMID:27098698
- Tunar (Tcl1 upstream neural differentiation associated RNA): involved in, IMP PMID:35036403
- Slc35g1 (solute carrier family 35, member G1): involved in, IBA; IEA; ISO
- Cngb1 (cyclic nucleotide gated channel beta 1): involved in, ISO; IEA
- Myh7b (myosin, heavy chain 7B, cardiac muscle, beta): involved in, ISO; IEA
- Calca (calcitonin/calcitonin-related polypeptide, alpha): involved in, IBA; ISO
- Hcrtr1 (hypocretin (orexin) receptor 1): involved in, ISS; IEA; ISO
- Tmem178 (transmembrane protein 178): involved in, IMP PMID:26644563; IBA
- Cln3 (CLN3 lysosomal/endosomal transmembrane protein, battenin): acts upstream of or within, IDA PMID:17189291
- Tmem64 (transmembrane protein 64): acts upstream of or within, IMP (occurs in osteoclast) PMID:23395171 | involved in, IBA
- Itpr1 (inositol 1,4,5-trisphosphate receptor 1): involved in, IDA PMID:38099643
- Fzd9 (frizzled class receptor 9): involved in, ISS
- Atp2b2 (ATPase, Ca++ transporting, plasma membrane 2): involved in, IMP PMID:17234811; IBA; IEA; ISO
- Adcy8 (adenylate cyclase 8): involved in, IMP PMID:25403481
- Gper1 (G protein-coupled estrogen receptor 1): involved in, ISS
- Ryr2 (ryanodine receptor 2, cardiac): involved in, ISO; IEA
- Trpc1 (transient receptor potential cation channel, subfamily C, member 1): involved in, IBA; ISO
- Atp2b1 (ATPase, Ca++ transporting, plasma membrane 1): involved in, IMP PMID:24805951; IMP PMID:28827723; IMP PMID:29950683; IBA; 2 more

Genes annotated directly: involved in, ISO (12):
- Cdh23 (cadherin related 23 (otocadherin))
- Fto (FTO alpha-ketoglutarate dependent dioxygenase)
- Gpr3 (G-protein coupled receptor 3)
- Fxn (frataxin)
- Ntrk2 (neurotrophic tyrosine kinase, receptor, type 2)
- Fxyd1 (FXYD domain-containing ion transport regulator 1)
- Ryr1 (ryanodine receptor 1, skeletal muscle)
- Chga (chromogranin A)
- Cnga1 (cyclic nucleotide gated channel alpha 1)
- Tex101 (testis expressed gene 101)
- Cul5 (cullin 5)
- Atp2b3 (ATPase, Ca++ transporting, plasma membrane 3)

Genes annotated directly: involved in, IBA (10):
Atp2b4, Calcb, Cav2, Cav3, Trpc2, Trpc3, Trpc4, Trpc5, Trpc6, Trpc7

Genes annotated directly: involved in, IEA; ISO (4):
- Ywhae (tyrosine 3-monooxygenase/tryptophan 5-monooxygenase activation protein, epsilon polypeptide)
- Hrc (histidine rich calcium binding protein)
- Pln (phospholamban)
- F2 (coagulation factor II)

Further genes annotated to more specific terms (33):
Synpo, Npy1r, Cacnb2, Cnr1, Cacna1e, Tspoap1, Cdk5, Rimbp2, P2ry4, P2rx1, P2ry1, Erc1, Slc8a3, Npy, Kcnh1, Grid2ip, Ncs1, Cacna1b, Calb2, Myo5a, P2rx2, P2ry2, Osbpl2, Calb1, Adora1,
Cacna1a, Cacnb4, Cacna1d, Htr1b, Erc2, Sv2b, Marcksl1, Wnt5a

GO term: regulation of cytosolic calcium ion concentration
Any process involved in the maintenance of an internal steady state of calcium ions within the cytosol of a cell or between the cytosol and its surroundings.
Identifier: GO:0051480
Synonyms: calcium ion homeostasis in cytosol; cytosolic calcium ion concentration regulation; regulation of calcium ion concentration in cytosol
Parent terms: is a intracellular calcium ion homeostasis
Child terms with annotated genes: regulation of presynaptic cytosolic calcium ion concentration (29); regulation of postsynaptic cytosolic calcium ion concentration (10)
